GO term: detection of temperature stimulus involved in thermoception
Species: Mus musculus
Database: Gene Ontology annotations
Description: The series of events in which a temperature stimulus is received and converted into a molecular signal as part of thermoception.
Identifier: GO:0050960
Synonyms: sensory detection of temperature stimulus during thermoception; sensory detection of thermal stimulus during thermoception; sensory transduction of temperature stimulus during thermoception; sensory transduction of thermal stimulus during thermoception; thermoception, sensory detection of temperature stimulus; thermoception, sensory detection of thermal stimulus
Parent terms: is a detection of temperature stimulus involved in sensory perception; part of thermoception
Child terms with annotated genes: detection of hot stimulus involved in thermoception (1); detection of cold stimulus involved in thermoception (1)
Aspect: biological process
Evidence codes: IDA direct assay; IGI genetic interaction

Genes annotated directly (3):
- Opn4 (opsin 4 (melanopsin)): acts upstream of or within, IGI with Rho (part of thermotaxis; occurs in flagellated sperm cell) PMID:31924821
- Trpv1 (transient receptor potential cation channel, subfamily V, member 1): acts upstream of or within, IDA (occurs in dorsal root ganglion) PMID:18455988
- Rho (rhodopsin): acts upstream of or within, IGI with Opn4 (part of thermotaxis; occurs in flagellated sperm cell) PMID:31924821

Further genes annotated to more specific terms (2):
Grik2, Wdr47
